PMC8282271-ACEL-20-e13362-s003.docx-0-PRKCZ PRKCZ
Homo sapiens, Enrichr library Rummagene kinases

Study: PMC8282271
Set type: gene sets mined from supplementary tables of open-access papers
Resource: https://rummagene.com/

Genes (60):
DISP3, PRNP, PRUNE2, PSEN1, PSEN2, PSENEN, PTCH1, PTCH2, PTCHD1, PTCHD3, PTGS1, PTGS2, PTH, PZP, RAP1A, RAPGEF1, RARA, RARB, RASD1, RBP1, RELN, RXRG, SAA1, SAA2, SAA4,
SCARB1, SERPINA1, SERPINC1, SERPIND1, SERPINE1, SERPING1, SET, SETSIP, SFN, SHC1, SHC2, SHC3, SHC4, SHCBP1, SHH, SLC2A2, SLC41A1, SLC6A3, SMO, SNCA, SNCB, SNCG, SORCS1, SORCS2, SORCS3,
SORL1, SORT1, SPATA1, SRC, SREBF2, SYNJ2BP, TCF7, TF, TFAM, TFCP2
